microRNA set: NANOG
Species: Homo sapiens
Database: miEAA, TransmiR Transcription factors precursor

microRNAs (133):
hsa-mir-4683, hsa-mir-6775, hsa-mir-10396a, hsa-mir-124-2, hsa-mir-3529, hsa-mir-219b, hsa-mir-4780, hsa-mir-3198-2, hsa-mir-372, hsa-mir-548ao, hsa-mir-135a-2, hsa-mir-3648-2, hsa-mir-3158-1, hsa-mir-92a-1, hsa-mir-4485, hsa-mir-320c-1, hsa-mir-6730, hsa-mir-4523, hsa-mir-1227, hsa-mir-568, hsa-mir-3940, hsa-mir-125b-2, hsa-mir-302c, hsa-mir-6874, hsa-mir-4435-1,
hsa-mir-4743, hsa-mir-1302-10, hsa-mir-548ae-2, hsa-mir-17, hsa-mir-6780b, hsa-mir-548v, hsa-mir-219a-2, hsa-mir-7107, hsa-mir-548h-2, hsa-mir-12136, hsa-mir-4435-2, hsa-mir-19a, hsa-mir-548f-5, hsa-mir-3164, hsa-mir-3131, hsa-mir-6850, hsa-mir-4500, hsa-mir-30a, hsa-mir-7978, hsa-mir-675, hsa-mir-6750, hsa-mir-4771-2, hsa-mir-512-2, hsa-mir-4802, hsa-mir-371a,
hsa-mir-5087, hsa-mir-9718, hsa-mir-3190, hsa-mir-6083, hsa-mir-6749, hsa-mir-1252, hsa-mir-135b, hsa-mir-21, hsa-mir-4734, hsa-mir-6772, hsa-mir-20a, hsa-mir-663a, hsa-mir-3169, hsa-mir-3942, hsa-mir-6134, hsa-mir-6859-3, hsa-mir-885, hsa-mir-5582, hsa-mir-4726, hsa-mir-8082, hsa-mir-6079, hsa-mir-3119-2, hsa-mir-19b-1, hsa-mir-3193, hsa-mir-4755,
hsa-mir-548f-2, hsa-mir-3674, hsa-mir-28, hsa-mir-629, hsa-mir-2114, hsa-mir-205, hsa-mir-3920, hsa-mir-302b, hsa-mir-3191, hsa-mir-570, hsa-mir-625, hsa-mir-3943, hsa-mir-4796, hsa-mir-6068, hsa-mir-6868, hsa-mir-1323, hsa-mir-7156, hsa-mir-4472-2, hsa-mir-6075, hsa-mir-1203, hsa-mir-4312, hsa-mir-4708, hsa-mir-5011, hsa-mir-4325, hsa-mir-6073,
hsa-mir-9-3, hsa-mir-96, hsa-mir-4460, hsa-mir-3915, hsa-mir-302d, hsa-mir-4648, hsa-mir-4728, hsa-mir-1251, hsa-mir-6769a, hsa-mir-1243, hsa-mir-4729, hsa-mir-6124, hsa-mir-664a, hsa-mir-4644, hsa-mir-4653, hsa-mir-582, hsa-mir-6789, hsa-mir-367, hsa-mir-3680-2, hsa-mir-326, hsa-mir-4504, hsa-mir-548p, hsa-mir-5584, hsa-mir-373, hsa-mir-887,
hsa-mir-4290, hsa-mir-193a, hsa-mir-302a, hsa-mir-18a, hsa-mir-204, hsa-mir-512-1, hsa-mir-183, hsa-mir-5187
